miR-7 (leukocyte immunoglobulin like receptor B1)
Homo sapiens, LncTarD

Negatively regulated targets (1):
- XIST (X inactive specific transcript): Breast cancer, sponge, tumor growth(+); PMID 32143670
